Organism: Homo sapiens
Source: Harmonizome dataset HMDB Metabolites of Enzymes
Set type: metabolite
Association: protein-metabolite associations by manual literature curation
Measurement: association by literature curation

Genes (34):
MGLL, LIPF, PNPLA4, LIPE, CPT1B, CPT2, LIPC, CES1, PNPLA3, PNLIPRP1, APOE, CPT1A, PLB1, MOGAT2, CEL, APOA1, PNLIPRP2, MOGAT1, CD36, LPL, PNLIP, APOA5, CETP, MTTP, DGAT1,
APOA4, DGAT2, APOC3, MOGAT3, P4HB, LIPA, SLC27A1, APOB, LIPG

Set: TG(20:4(5Z,8Z,11Z,14Z)/18:3(9Z,12Z,15Z)/22:5(4Z,7Z,10Z,13Z,16Z))
Link: http://www.hmdb.ca/metabolites/HMDB54268
